Organism: Arabidopsis thaliana
Source: Gene Ontology annotations
Aspect: biological process
Evidence codes: IBA biological aspect of ancestor; IEA electronic annotation; IMP mutant phenotype

Genes annotated directly (4):
- AT1G73530 (RNA-binding (RRM/RBD/RNP motifs) family protein): involved in, IMP PMID:28213559; IBA
- DYW1 (Pentatricopeptide repeat (PPR) superfamily protein): acts upstream of or within, IMP PMID:23001034 | involved in, IBA
- VAR3 (zinc finger (Ran-binding) family protein): acts upstream of or within, IMP PMID:25768119 | involved in, IBA
- AT3G20930 (RNA-binding (RRM/RBD/RNP motifs) family protein): acts upstream of or within, IMP PMID:23487777 | involved in, IEA

GO term: chloroplast mRNA modification
The covalent alteration within the chloroplast of one or more nucleotides within an mRNA to produce an mRNA molecule with a sequence that differs from that coded genetically.
Identifier: GO:1900871
Parent terms: is a mRNA modification; is a chloroplast RNA modification
